Organism: Homo sapiens
Source: ChEA3 tissue library, circulatory
Content: genes co-expressed with the factor in samples of this tissue

Co-expressed genes (300):
PRR23A, RP11-220H4.2, CLPTM1LP1, OR14L1, RP11-59E19.3, RP11-432M8.9, PRAMEF34P, IGHV2OR16-5, RP11-267M23.5, TRIM49D1, RP11-321E2.10, CTD-3187F8.12, RP13-77O11.11, CYCSP32, RP11-89C3.2, RP11-757O6.6, TRIM53CP, ANKRD36P1, CYCSP49, AC073135.3, RP11-812E19.13, CRYBA2, RXFP3, ZNF534, CTD-2533G20.1,
RP11-179H18.8, POLR3KP2, PPP1R12BP2, SIGLEC29P, MRGPRX2, TRIM53AP, TP53TG3B, LINC00266-2P, OR9N1P, IGHV1OR16-1, PRAMEF8, ULBP2, PPP1R12BP1, RP11-411G2.1, RP11-215A19.2, OR7E136P, TRAV21, RP11-1134I14.4, XXBAC-BPG248L24.12, TRAJ57, RPL7AP28, BMP15, RP11-432M8.8, AC002075.3, PLEKHB2,
OR5B15P, OR7E104P, GABRA6, RP11-959F10.6, INSL5, TCN1, FAM47B, TECTB, RP1-59B16.1, MAS1L, ZNF560, RP11-241F15.7, MROH3P, RP11-73E17.3, HS6ST3, OR7E12P, FOLR3, LRRC4B, OFD1P2Y, SLC25A51P2, RP11-420K14.9, SNX18P26, FAM86GP, KRTAP2-1, TRAV12-2,
B3GALNT2P1, RP11-53M11.5, TREML3P, RP11-564P9.1, PDPN, DCDC2C, MMP14, SNX18P12, SRXN1, DUX4L16, PSMA6P3, SSU72P6, RP11-453D16.2, DNM1P31, SLAMF9, DRP2, CTSLP1, RP11-241F15.1, ANKRD52, DCBLD2, ADIPOR1, IL36A, SELENOT, OCRL, NKX2-2,
SMUG1P1, TPTE2P4, AC133551.1, PRSS3P3, NEU2, PI3, TMEM9B, USB1, MMP1, RP11-1281K21.1, CD276, CCIN, IGHV1OR15-6, E2F7, IL13RA2, ERVV-2, PEX19, ATP6V0A1, HAO1, ANKRD20A9P, AC018512.1, MTF1, GAB4, FURIN, AC007389.1,
RP11-397K18.1, RP11-570J4.2, ATOSB, RP11-763B22.7, RP11-457P14.6, RP11-622J9.1, CDC42EP2, ZNF804A, MLLT11, PAPPA, MARCHF4, IL1A, STXBP1, ZNF185, CETN4P, RP13-157F18.2, SSH1, SNRPGP6, CORO1C, IL9, GDI1, RP11-8H2.1, HEY2, EXT2, SPRED3,
KRTAP4-8, NRIP3, RP11-571I18.2, HNRNPRP2, ARHGAP36, GABRG1, RP11-20I20.1, NPC1, HBEGF, ZDHHC5, OR7E106P, CD44, CTC-451A6.5, AHCYP2, KLK13, LRRC38, RFPL4A, GIP, SMIM2, C6orf58, UNC93B4, TP53TG3D, TSBP1, CDCP1, AC011742.5,
OR4A5, C2CD2L, TPRG1L, LIF, RP11-586K12.13, SLC38A7, LRFN2, INA, BTNL3, BAK1, RP11-744H18.1, PLBD2, LINC01556, ATP6V1D, TMPRSS11E, RP4-659I19.1, TP53TG3, DHDDS, RTN1, PLA2G4A, SEC14L2, SPRYD3, NCSTN, GBA1, C4BPAP2,
MTATP6P18, GRIN1, NCR3LG1, DUX4L52, RP11-466G12.2, SRPRA, POMGNT1, ALDH1A3, PDPK1, CEACAM18, NCEH1, ASB1, SLC34A1, QDPR, TBC1D3F, CRABP1, ZNF175, LHFPL1, RFPL4AP6, SYT9, CH507-236L23.5, CACNG8, SIGLEC31P, GSTO1, SEMA4B,
IDS, MYRF, MMP17, RP11-40B20.1, ATP13A3, MAP7D2, BNC1, ASPH, CNGA3, POLR3KP1, LYZL1, RFPL4B, TSLIG3A, RP11-73M18.2, PTCHD3, RP11-25J3.2, TMBIM1, RIPK2, GPAT4, ZNF833P, PCYT1A, DUX4L26, KRTAP7-1, RASGRF2, RARRES2P1,
C6orf89, APCDD1L, RBMY3AP, OR8D4, GALNT2, HPSE, FGFR3P5, RP11-629O19.1, TMEM35A, LIPF, SLC16A9, ULBP1, PRKCD, ELOVL1, SPANXN3, SLC36A1, SERINC3, FXYD5, SIPA1L1, FUCA2, HMOX1, LRP10, RP11-67H24.1, RP11-366M4.8, RP11-1021O19.2,
WDR1, PPP1R2P10, BSDC1, ACOT7, YIPF5, PCDHA6, TBX3, M6PR, TNFRSF12A, RARRES2P11, RP1-154J13.3, SIGLEC30P, UBE2Q2P8, UXS1, RP11-468N14.10, ARSB, OR10A7, KRTAP21-3, OR14I1, MYADM, AP2M1, SEMA4F, TRAV19, S100A11, WSB2

Transcription factor: LHX5 (LIM homeobox 5)
